Naaa
Mus musculus, miEAA, miRTarBase mature

microRNAs (5):
mmu-miR-129-5p mmu-miR-183-5p mmu-miR-1955-3p mmu-miR-3065-5p mmu-miR-758-3p
